Set: Ganglioside GM3 (d18:0/24:0)
Species: Homo sapiens
Database: Harmonizome dataset HMDB Metabolites of Enzymes
Link: http://www.hmdb.ca/metabolites/HMDB11923
Set type: metabolite
Association: protein-metabolite associations by manual literature curation
Measurement: association by literature curation

Genes (39):
- B3GALT5 (beta-1,3-galactosyltransferase 5)
- B3GNT5 (UDP-GlcNAc:betaGal beta-1,3-N-acetylglucosaminyltransferase 5)
- CD1A (CD1a molecule)
- CD1B (CD1b molecule)
- CD1C (CD1c molecule)
- CD1D (CD1d molecule)
- CD1E (CD1e molecule)
- CPTP (ceramide-1-phosphate transfer protein)
- GBA2 (glucosylceramidase beta 2)
- GBGT1 (globoside alpha-1,3-N-acetylgalactosaminyltransferase 1 (FORS blood group))
- GLTP (glycolipid transfer protein)
- GLTPD2 (glycolipid transfer protein domain containing 2)
- GM2A (ganglioside GM2 activator)
- GPAA1 (glycosylphosphatidylinositol anchor attachment 1)
- LBP (lipopolysaccharide binding protein)
- NPC2 (NPC intracellular cholesterol transporter 2)
- PIGA (phosphatidylinositol glycan anchor biosynthesis class A)
- PIGB (phosphatidylinositol glycan anchor biosynthesis class B)
- PIGC (phosphatidylinositol glycan anchor biosynthesis class C)
- PIGF (phosphatidylinositol glycan anchor biosynthesis class F)
- PIGG (phosphatidylinositol glycan anchor biosynthesis class G (EMM blood group))
- PIGH (phosphatidylinositol glycan anchor biosynthesis class H)
- PIGK (phosphatidylinositol glycan anchor biosynthesis class K)
- PIGL (phosphatidylinositol glycan anchor biosynthesis class L)
- PIGM (phosphatidylinositol glycan anchor biosynthesis class M)
- PIGN (phosphatidylinositol glycan anchor biosynthesis class N)
- PIGO (phosphatidylinositol glycan anchor biosynthesis class O)
- PIGP (phosphatidylinositol glycan anchor biosynthesis class P)
- PIGQ (phosphatidylinositol glycan anchor biosynthesis class Q)
- PIGS (phosphatidylinositol glycan anchor biosynthesis class S)
- PIGT (phosphatidylinositol glycan anchor biosynthesis class T)
- PIGU (phosphatidylinositol glycan anchor biosynthesis class U)
- PIGV (phosphatidylinositol glycan anchor biosynthesis class V)
- PIGW (phosphatidylinositol glycan anchor biosynthesis class W)
- PIGX (phosphatidylinositol glycan anchor biosynthesis class X)
- PIGY (phosphatidylinositol glycan anchor biosynthesis class Y)
- PIGZ (phosphatidylinositol glycan anchor biosynthesis class Z (Gwada blood group))
- PLEKHA8 (pleckstrin homology domain containing A8)
- PLEKHA8P1 (pleckstrin homology domain containing A8 pseudogene 1)
